# Neutral Lipid Storage Disease with Myopathy

Organism: Homo sapiens
Source: Rat Genome Database disease ontology annotations
Evidence codes: EXP inferred from experiment; IAGP association of genotype and phenotype

Genes annotated directly (1):
- PNPLA2 (patatin like domain 2, triacylglycerol lipase): EXP from CTD; IAGP from ClinVar; IAGP from OMIM; 6 more

Identifier: DOID:9004438
Synonyms: neutral lipid storage disease without ichthyosis; NLSDM
Parent terms: is a Chanarin-Dorfman syndrome; is a myopathy
